Gene list: Death
Species: Homo sapiens
Database: Enrichr library Pfam InterPro Domains
Set type: genes whose proteins contain a domain or belong to a family
Resource: ftp://ftp.ebi.ac.uk/pub/databases/interpro/

Genes (32):
TNFRSF1A, UNC5A, UNC5B, IPR000488, PIDD1, IRAK1, TNFRSF10B, NFKB1, DTHD1, TNFRSF25, TNFRSF21, TNFRSF10A, ANK3, EDAR, CRADD, NFKB2, FAS, EDARADD, FADD, IRAK2, RIPK1, UNC5D, UNC5CL, TRADD, NGFR,
TNFRSF11B, ANK1, THOC1, UNC5C, MYD88, IRAK3, ANKDD1A
